Organism: Sus scrofa
Source: Gene Ontology annotations
Aspect: biological process
Evidence codes: IBA biological aspect of ancestor; IEA electronic annotation

Genes annotated directly (5):
- CALHM1 (calcium homeostasis modulator 1): involved in, IEA
- TAS1R3 (taste 1 receptor member 3): involved in, IBA; IEA
- RGS21 (regulator of G protein signaling 21): involved in, IEA
- TAS1R2 (taste 1 receptor member 2): involved in, IBA; IEA
- GNAT3 (G protein subunit alpha transducin 3): involved in, IBA

GO term: sensory perception of sweet taste
The series of events required to receive a sweet taste stimulus, convert it to a molecular signal, and recognize and characterize the signal. This is a neurological process.
Identifier: GO:0050916
Synonyms: sweet taste perception
Parent terms: is a sensory perception of taste
Child terms with annotated genes: detection of chemical stimulus involved in sensory perception of sweet taste (2)
